Organism: Homo sapiens
Source: DisGeNET, all sources
Class: Finding

Score 0.1 to 0.3 (6):
DPAGT1, GFPT1, ADGRG1, GMPPB, ALG2, ALG14

Disease: Generalized weakness of limb muscles
UMLS: C4024605
